Organism: Homo sapiens
Source: miEAA, miRTarBase mature

microRNAs (19):
hsa-miR-101-3p, hsa-miR-200a-3p, hsa-miR-4775, hsa-miR-4652-3p, hsa-miR-4677-3p, hsa-miR-218-5p, hsa-miR-216b-5p, hsa-miR-1264, hsa-miR-4743-3p, hsa-miR-6773-3p, hsa-miR-4720-3p, hsa-miR-6888-3p, hsa-miR-141-3p, hsa-miR-23a-3p, hsa-miR-4679, hsa-miR-137-3p, hsa-miR-34a-5p, hsa-miR-215-3p, hsa-miR-4804-3p

microRNA set: KLF12
